Organism: Candida tropicalis MYA-3404
Source: Gene Ontology annotations
Aspect: biological process
Evidence codes: IEA electronic annotation

Genes annotated directly (2):
- CTRG_01418 (RNA polymerase specificity factor): acts upstream of or within, IEA
- DIM1 (putative dimethyladenosine transferase): acts upstream of or within, IEA

GO term: rRNA modification
The covalent alteration of one or more nucleotides within an rRNA molecule to produce an rRNA molecule with a sequence that differs from that coded genetically.
Identifier: GO:0000154
Parent terms: is a rRNA processing; is a RNA modification
